Set: GGT7
Species: Homo sapiens
Database: Enrichr library BioPlex 2017
Set type: proteins that physically interact with the named protein or belong to its complex
Resource: http://bioplex.hms.harvard.edu/

Genes (19):
ABHD14A, ALG12, ALG9, DCP2, DDX11, DIPK1A, ENTPD6, LSR, MANEA, MANEAL, MPZL1, NAALAD2, PIGB, POMT1, RNF130, SEC11C, ST6GALNAC3, TUSC3, ZDHHC9
